Organism: Homo sapiens
Source: Gene Ontology annotations
Aspect: biological process
Evidence codes: IEA electronic annotation

Genes annotated directly (1):
- CCNB1 (cyclin B1): involved in, IEA

Further genes annotated to more specific terms (9):
BAZ1B CTPS1 EP300 NCAPD2 NCAPG NCAPH SMARCA5 SMC2 SMC4

GO term: regulation of chromosome condensation
Any process that modulates the rate, frequency, or extent of chromosome condensation, the progressive compaction of dispersed interphase chromatin into threadlike chromosomes prior to mitotic or meiotic nuclear division, or during apoptosis, in eukaryotic cells.
Identifier: GO:0060623
Parent terms: is a regulation of chromosome organization
Regulates: regulates chromosome condensation
Child terms with annotated genes: negative regulation of chromosome condensation (4); regulation of mitotic chromosome condensation (2); positive regulation of chromosome condensation (5)
